# DDX18

Organism: Homo sapiens
Source: miEAA, NPInter mature

microRNAs (35):
hsa-miR-361-3p hsa-miR-4310 hsa-miR-331-3p hsa-miR-449c-3p hsa-miR-181c-3p hsa-miR-4291 hsa-miR-18a-3p hsa-miR-181a-3p hsa-miR-324-3p hsa-miR-367-3p hsa-miR-1236-3p hsa-miR-107 hsa-miR-509-3p hsa-miR-18b-3p hsa-miR-4324 hsa-miR-551b-3p hsa-miR-765 hsa-miR-511-5p hsa-miR-181b-5p hsa-miR-181d-5p hsa-miR-496 hsa-miR-103a-2-5p hsa-miR-338-3p hsa-miR-2115-3p hsa-miR-371a-3p
hsa-miR-380-3p hsa-miR-323a-3p hsa-miR-1184 hsa-miR-619-3p hsa-miR-877-3p hsa-miR-4329 hsa-miR-186-3p hsa-miR-665 hsa-miR-509-3-5p hsa-miR-4274
